Set: TG(16:1(9Z)/20:4(8Z,11Z,14Z,17Z)/22:6(4Z,7Z,10Z,13Z,16Z,19Z))
Species: Homo sapiens
Database: Harmonizome dataset HMDB Metabolites of Enzymes
Link: http://www.hmdb.ca/metabolites/HMDB48983
Set type: metabolite
Association: protein-metabolite associations by manual literature curation
Measurement: association by literature curation

Genes (34):
- APOA1 (apolipoprotein A1)
- APOA4 (apolipoprotein A4)
- APOA5 (apolipoprotein A5)
- APOB (apolipoprotein B)
- APOC3 (apolipoprotein C3)
- APOE (apolipoprotein E)
- CD36 (CD36 molecule (CD36 blood group))
- CEL (carboxyl ester lipase)
- CES1 (carboxylesterase 1)
- CETP (cholesteryl ester transfer protein)
- CPT1A (carnitine palmitoyltransferase 1A)
- CPT1B (carnitine palmitoyltransferase 1B)
- CPT2 (carnitine palmitoyltransferase 2)
- DGAT1 (diacylglycerol O-acyltransferase 1)
- DGAT2 (diacylglycerol O-acyltransferase 2)
- LIPA (lipase A, lysosomal acid type)
- LIPC (lipase C, hepatic type)
- LIPE (lipase E, hormone sensitive type)
- LIPF (lipase F, gastric type)
- LIPG (lipase G, endothelial type)
- LPL (lipoprotein lipase)
- MGLL (monoglyceride lipase)
- MOGAT1 (monoacylglycerol O-acyltransferase 1)
- MOGAT2 (monoacylglycerol O-acyltransferase 2)
- MOGAT3 (monoacylglycerol O-acyltransferase 3)
- MTTP (microsomal triglyceride transfer protein)
- P4HB (prolyl 4-hydroxylase subunit beta)
- PLB1 (phospholipase B1)
- PNLIP (pancreatic lipase)
- PNLIPRP1 (pancreatic lipase related protein 1)
- PNLIPRP2 (pancreatic lipase related protein 2 (gene/pseudogene))
- PNPLA3 (patatin like domain 3, 1-acylglycerol-3-phosphate O-acyltransferase)
- PNPLA4 (patatin like domain 4, phospholipase and triacylglycerol lipase)
- SLC27A1 (solute carrier family 27 member 1)
